Organism: Homo sapiens
Source: Enrichr library Rare Diseases GeneRIF ARCHS4 Predictions
Set type: genes associated with a disease
Resource: https://www.ncbi.nlm.nih.gov/gene/about-generif

Genes (200):
PHLDB1, EHD2, EXT1, SERPINF1, EXT2, SEC61A1, CCDC80, PLXNA1, GATA4, DAG1, NFE2L1, PALLD, EMILIN1, FN1, SPATA20, FZD4, MARVELD1, MRC2, LTBP1, TANC1, TNS2, APP, LOXL2, DOCK6, ZCCHC24,
FBLIM1, ITGAV, SPARC, RAI14, PLXNB2, LTBP2, LRP1, CALD1, EFEMP2, ECE1, PARVA, SHC1, WWC2, ACTN1, JCAD, GPC1, NOMO1, DOCK1, RHBDF1, FKBP10, CHPF, MXRA7, NOTCH2, CRIM1, LAMA4,
COL4A2, GPX8, ABL1, COL16A1, CTNND1, SORBS3, MMP14, CUL7, NTN4, CAVIN1, ASAP3, CHST3, ZC3H7B, FBN1, COL12A1, ADAM33, LAMA5, FNDC3B, TEAD3, IL6ST, PALM2AKAP2, PLOD1, FERMT2, MYLK, ADAMTS2,
P3H3, LAMC1, COL18A1, MMP2, FAT4, NDST1, RRBP1, LTBP3, OBSL1, ADAM9, SLC39A7, ATP2B4, SNX33, MYL9, CLIC4, EPAS1, TAGLN, COL3A1, PDGFRB, TSPAN9, LZTS2, KIRREL1, HSPG2, CDC42BPB, ATRN,
NYNRIN, GPR107, TEAD1, PXDN, COL14A1, FSTL1, GAS6, CALU, CTNNA1, ADAMTS12, SH3PXD2A, CRTAP, COL6A3, TIMP2, THSD4, YAP1, SYDE1, COL4A6, PRRX1, COL6A1, CD248, NFATC4, IRS1, EVC, PTPRK,
SCARF2, MYOF, IGFBP4, SEPTIN10, COL5A1, NIBAN2, TRIO, HTRA1, ITGB5, COL1A1, SERPINH1, DCHS1, ITGB1, RYK, TRAM2, LAMB2, AFAP1, PCOLCE, SELENON, SH3BP4, FLNB, PTK7, LAMB1, ADAMTSL1, RAB11FIP5,
LAMA2, DDR2, BCAR1, AJUBA, FBLN2, SLC12A4, PTPN14, ARHGEF17, LOXL1, CNOT12, OSMR, GANAB, MBTPS1, CD151, MCAM, MYO1C, FKBP9, MFGE8, PTPRM, MAP4, COL5A2, CCN2, KIF1C, COL6A2, CDH11,
SH3PXD2B, ADCY6, SLIT3, COL1A2, EPHB4, ADGRA2, SERPINA5, MEGF8, NID2, DENND2B, GAS1, HEG1, NID1, GNG12, AMOTL1, SMTN, MXRA8, SPTBN1, POFUT2, KANK2, VASN, BMP1, HDLBP, CKAP4, ADAMTS7

Set: Nephrotic syndrome ocular anomalies
